GRHL3 (grainyhead like transcription factor 3)
Homo sapiens, ChEA3 tissue library, colon

Content: genes co-expressed with the factor in samples of this tissue

Co-expressed genes (300):
AXIN2, LRP8, BAMBI, KRT16, MSX2, OXR1, TSPEAR, ZNRF3, CCDC187, EPHA1, TANC1, PTPRU, GNAT3, RPL38P4, STOX1, CR392000.1, KRT85, NOTUM, GTF2IP5, S100A5, AC000095.9, NKX2-5, KLK7, RP11-1378G18.1, CD36,
H2BC12L, MINDY2, IGFL2, GPR15, EGFR, PPA1, RPS4X, KCNB2, RGS9BP, EEF2, RPS24, H2BC27P, DDX50, RPLP0, H2AC12, AD000091.3, AC007326.9, H1-4, TXLNA, FAM169A, RP11-496I2.5, H1-2, P2RX6P, EEF1G, CPOX,
H2AC11, GLCE, GTF2I, IFNA1, MBOAT2, LA16C-349E11.1, DNA2, UBE3C, H2BP1, IMPDH2, SPTBN2, LL0XNC01-131B10.2, DGCR5, RP11-60C6.5, MIMS3P, TMIE, TMA16P1, ADCK2, RP11-342M1.7, RP11-565H13.3, H2AC7, RPL22L1, RP11-659P15.2, RPL17P22, GLS2,
CAMK2N2, H2BC12, RIMBP3C, VARS2, PDIA4, LSM11, H2BC5, KRTAP12-1, H2BC17, RP11-667F9.1, TXNRD3, KIF11, KCNJ11, FZD7, NUP50, XXYLT1, SAPCD2, WDHD1, MAN1A2, H1-6, XPOTP1, EPOP, H4C3, PRDM12, NAPG,
ANXA1, DEK, H3C2, RTN4R, RPL36AP15, JAG2, DDX21, RP11-728K20.1, C15orf62, VMA21, BRF1, CYCSP25, H4C2, RPL4, RP11-723O4.6, DENR, CASTOR2, PTPRO, ICMT, PHKA1, GPER1, PALS2, GXYLT1P3, TYSND1, RP11-815J4.7,
RP11-439M15.1, RPL32P29, CUL1, WDR45BP1, MEMO1P1, H2AC13, MSH2, CBX8, CCT6A, C6orf15, SLC39A9, SLBP, MT4, NUP205, MAP6D1, RP11-85G20.2, SLC39A6, H3C7, ABCA3, EIF4B, SMAD7, RPS18, CCNB3, H2AC17, CBFB,
BRD7, NUP133, SERPINB5, CRISPLD2, AIF1L, YEATS4, USP1, H2BC9, EML5, DLGAP5, TNPO3, RP11-638O6.1, CDCA7L, STT3B, CAMSAP1, RNF187, ZNF74, PGM2, LL0XNC01-221F2.2, EXOC5, TFAM, H3C10, RPL12, ARID3C, UBR7,
HSF2BP, H2AC18, C1orf216, PSMC6, GALNT11, NTN3, WIPI2, LANCL1, IARS2, BAZ1B, SMIM45, MEX3D, ALKBH5, CD109, PTK7, CLPSL2, PPIAL4C, UXS1, RHOD, H2AC25, VSNL1, FAM241B, IFNA13, EDAR, PLEKHA8,
GRSF1, BTBD1, DNAJC9, TCF19, SMKR1, S100A2, RFC1, RBBP8, ZNF286A, APPL1, DUSP9, RP11-424C20.2, PAK6, RFPL4B, PKM, ABCF2, PLK2, RP11-355O1.7, IPO7, RP11-423H2.1, PGAM5, PSAT1P1, PACC1, PPM1AP1, NPM3,
AC073850.6, RRP1B, IFNWP19, PDE4B, PFN2, TMEM43, RPL7A, SNW1, FRMD8, HSP90AA6P, KDM1A, CTDSPL, BEGAIN, SUZ12, CDCA4, NDP, CENPA, PLLP, DPY19L1P2, PPP1R8, EEF1GP1, CDC14B, SLC1A5, C4orf46, RP11-155G14.5,
RP11-411B10.8, HEXIM2, GAGE13, NOC3L, RANP1, H3-4, FZD3, H3C4, DCUN1D3, GAGE12F, GAGE12G, LYRM1, RPL6, GNPNAT1, SPAST, ANLN, BEND3, ZNF184, NCAPG2, CCSAP, BMAL2, RNF224, NMNAT1P3, SPTLC2, RRN3,
RPS6, H2BC6, RPS19, TMEM64, HABP4, PSMC1, SUPT16H, EIF1AX, BZW2, GATC, CENPU, RPL37A, THNSL1, STARD7, ASNSD1, RPSAP61, ZNF204P, PTDSS1, MAK16, PITHD1, H3C1, CDC14C, YAP1, TTK, UNC119B
